# translesion synthesis (GO:0019985)

Organism: Danio rerio
Source: FishEnrichr library GO Biological Process 2018
Set type: genes annotated to a Gene Ontology biological process

Genes (9):
polh, vcp, poln, dtl, primpol, pcna, pole2, rev3l, polk
